Disease: brittle cornea syndrome 1
Species: Xenopus tropicalis
Database: Alliance of Genome Resources disease annotations
Description: An Ehlers-Danlos syndrome that is characterized by blue sclerae, corneal rupture after minor trauma, keratoconus or keratoglobus, hyperelasticity of the skin, and hypermobility of the joints and has material basis in homozygous mutation in the ZNF469 gene on chromosome 16q24.
Identifier: DOID:14775
Synonyms: BCS1; CORNEAL FRAGILITY KERATOGLOBUS, BLUE SCLERAE AND JOINT HYPERMOBILITY; Corneal fragility, keratoglobus, blue sclerae, joint hyperextensibility; dysgenesis mesodermalis corneae et sclerae; EDS6B; Ehlers-Danlos syndrome 6B
Parent terms: is a autosomal recessive disease; is a Brittle Cornea Syndrome
Evidence codes: IEA electronic annotation

Associated genes (1):
- znf469 (zinc finger protein 469): implicated via orthology, IEA based on ZNF469 (Hsa), Zfp469 (Mmu)
